Organism: Homo sapiens
Source: miEAA, miRWalk GO mature

microRNAs (7):
hsa-miR-454-3p, hsa-miR-103a-3p, hsa-miR-615-3p, hsa-miR-484, hsa-miR-107, hsa-miR-16-5p, hsa-miR-24-3p

microRNA set: GO0032455 nerve growth factor processing
